Compound: ifenprodil
Species: Homo sapiens
Database: DrugCentral

Targets (8):
- GRIN1 (glutamate ionotropic receptor NMDA type subunit 1): pKi 8; ion channel
- GRIN2A (glutamate ionotropic receptor NMDA type subunit 2A): pIC50 4.4; ion channel
- GRIN2B (glutamate ionotropic receptor NMDA type subunit 2B): pIC50 7.7; ion channel
- GRIN2C (glutamate ionotropic receptor NMDA type subunit 2C): pIC50 4.54; ion channel
- GRIN2D (glutamate ionotropic receptor NMDA type subunit 2D): pIC50 4.12; ion channel
- HRH1 (histamine receptor H1): pIC50 6; gpcr
- KCNH2 (potassium voltage-gated channel subfamily H member 2): pIC50 7; ion channel
- SIGMAR1 (sigma receptor chaperone 1): pIC50 8.41; membrane receptor
